Transcription factor: HIC2 (HIC ZBTB transcriptional repressor 2)
Species: Homo sapiens
Database: ChEA3 tissue library, brain
Content: genes co-expressed with the factor in samples of this tissue

Co-expressed genes (300):
IGDCC3, CTB-63M22.1, RPS2, RPSA, IGF2BP1, H3-3A, RPL11, RPS13, RPL10A, AC016739.2, RPL32, RPS26, RPL36, RPS17, RPL18, RPL17, RPL24, ZNF90, PCBP2, RPL28, RPL12, RP11-621K7.1, AC010970.2, RPL22, RPL7A,
RPS21, RPL35, RP11-864N7.2, NACA, AC090498.1, NOP53, LRRC75A, RPL37, RPL13, YBX1, RPS16, CENPV, RPL6, AC006386.1, AC012005.1, RPL27, RPL35A, RPS28, RPS29, RPS23, TSPAN18, RPS20, RPL14, UBE2I, RPL31,
AC018738.2, SMARCD1, RPL38, CRABP2, RPS10, FAM110A, RPL30, RANBP1, FAU, MIDN, RPLP2, HNRNPAB, MDK, RPL13A, PIGL, RPS27, RP11-452G18.2, RPS12, RP11-36C20.1, HES4, RPLP0P2, RPL17-C18orf32, RPL19, RPS12P5, RPS7,
SOX3, RPS25, RCOR2, PABPC1, RPS24, RP11-314A20.1, MEX3A, MACROH2A2, RPL37A, HMGN1, BTF3, RPS19, PHB2, UBA52, LMNB1, SLC25A3, CD24, RPL23, RPL26, MTA1, RPS5, AC000089.3, RPS18, RPL10, ATP5F1AP2,
EIF3F, RP3-476K8.4, RACK1, ANP32B, HNRNPM, KHDRBS1, NACA4P, SLC25A6, RPL4, PCBP1, RPS8, PABPN1, RP4-765C7.2, SRSF9, ILF3, SMARCA4, GATC, TMEM200B, MARCKSL1, RP11-234N17.1, CBX1, RGMA, FBL, DTX4, GREB1,
BRD4, RPL36A-HNRNPH2, RPL18A, HES5, IRX3, DEFB133, LSM4, EIF4A1, HOXB4, OR7L1P, OR5H5P, TMA7, EEF1A1P40, DEFA9P, RP11-170L3.2, NME2, RP4-630C24.1, CYP2A7P1, CHCHD1, CTD-2248H3.1, RP11-357E16.1, LOC401913, RP11-290O12.1, RP11-762N20.1, RP11-168P6.2,
AC006022.4, IGKV6D-41, RP11-397K18.1, PTBP1, RP11-541H12.1, RP11-121C1.1, RP11-374I15.1, RPL5P3, MSI1, MTND5P34, NPAP1P7, RP11-575M4.1, ODC1, KRTAP10-12, PRYP4, FCF1P9, KRTAP9-4, RP11-478L17.1, CTD-2335O3.2, RP11-138A23.1, RP11-284L19.1, LL22NC03-30E12.13, RP11-369K17.2, RP11-489M13.2, TRBV22OR9-2,
CYP2C60P, DUX4L12, CTD-2206N4.1, CHEK2P5, RP6-14C6.3, RP11-432M8.16, RP11-160C18.4, RP11-63N3.2, RP11-366M4.18, RPL3P4, OR52Y1P, RP11-643A5.1, AC092566.1, CSTP2, RP5-1014O16.1, RP11-432M8.20, KRTAP10-13P, SNRPGP19, AC027124.3, RP11-480G7.3, CTD-2151L9.2, RP11-338I24.1, AC074033.1, MTCYBP9, FTLP18,
RPL27A, RP5-1014O16.9, AC226150.3, KRTAP12-4, OR2A41P, RP1-139G21.4, MRPS36P2, RPS6, IGLV3-29, RP11-5P18.3, SNRPF, IGHV3OR16-6, CYCSP30, UGT1A12P, CSF2RBP1, RP11-11A9.1, TRBV24OR9-2, RPL23A, OR5H14, RP11-23B5.2, RP11-344N17.13, TRGV11, RP11-265D20.1, RP11-317O24.3, DEFB110,
RPL36P1, RP11-1113L8.7, RP11-140C18.2, RP11-432M8.3, NUP210P2, DUX4L1, DUX4L2, DUX4L3, DUX4L5, DUX4L6, CTD-2331H12.9, KRTAP13-3, KRTAP10-8, AC004062.2, OR7H2P, RPLP0, KRTAP12-3, AC015818.6, RP11-499P1.1, IGLC4, RP11-639F1.1, MTCYBP8, TRBV25OR9-2, RP11-616M22.10, CT476828.1,
CT476828.10, CT476828.12, CT476828.13, CT476828.14, CT476828.16, CT476828.17, CT476828.18, CT476828.19, CT476828.2, CT476828.23, CT476828.24, CT476828.25, CT476828.3, CT476828.4, CT476828.6, CT476828.9, AC007967.4, RP11-539E17.3, TRAJ56, RP11-266I3.7, MTND4LP21, DEFB117, LL22NC03-84E4.13, RP5-891H21.1, IGFL1P2,
RP11-536C10.21, RP11-22K10.1, RP11-552J9.13, RP11-485B17.3, RFPL4AP5, IGLVVI-25-1, TRAJ44, SYF2P1, RP11-42I10.3, RBMY2UP, RP11-467L19.6, RPS28P1, LA16C-2F2.5, RP11-73B2.3, RP11-609L23.3, RP11-683L23.6, CH17-60O17.1, RP11-723C11.2, RP11-529O20.2, AC097499.2, TSPY25P, RP11-38O23.7, KB-1410C5.4, RPL23AP54, FAM90A8
